Organism: Homo sapiens
Source: ChEA3 tissue library, all tissues
Content: genes co-expressed with the factor in samples of this tissue

Co-expressed genes (299):
IRX1, PTN, POU3F3, QKI, PEA15, HES1, SRGAP3, DCLK1, HSP90AA1, APC, SOX9, FZD3, DCLK2, SYT11, SOX2, PTPRZ1, GPM6B, JUN, IRX2, KIF1B, NRG3, SOX1, FGFBP3, SLC1A3, NTN1,
CRISPLD1, NTRK2, CSPG5, CTNND2, ABAT, CHRNA7, POU3F4, RFX4, DGKZP1, SEMA5B, VANGL2, TRIB2, MAP2, ZBTB20, EDNRB, IRX3, LRRC4C, RFX3, ATP1B2, RUFY3, ADGRB3, SCN1A, SCRG1, FABP7, FKRP,
MEGF10, NCAM1, STOX2, RGMA, BASP1, GRIA1, ARNT2, MIR9-1HG, SPRED1, CACNA2D1, PTCH1, SCRN1, CADM4, LSAMP, ZBTB8A, ZNF510, TTYH1, PHYHIPL, GRID1, JAM2, KIF21A, FAM181B, MEIKIN, ZNF445, ATRX,
TUBB2B, ZIC1, HSPE1, SCHIP1, PARD3B, MN1, DTNA, NCAN, DENND2A, AC005477.1, DPP6, CDO1, RND2, NR2F1, GTF2IP1, SCD5, FAT3, SDC3, SALL3, DAW1, UBE2Q2P2, PCDHGB6, AUTS2, RSF1, ABI2,
GPM6A, CDH4, RHOT1P1, PNMA2, PTPRD, TMEM178B, RFTN2, ANKRD20A2P, SEPTIN3, NLGN3, RP3-403A15.5, RNF180, KCND3, C3orf70, FUT9, FAM110D, SLITRK2, RPL9P16, ATP1A2, ARHGAP21, FIBIN, NTRK3, TUBA1A, ZNF527, ZNF713,
GIGYF2, DPYSL5, APBB2, ID4, WSCD1, DNAAF9, CDH20, SEZ6L, SLIT1, MPDZ, ARHGEF26, NOVA1, CHL1, ST8SIA1, ZNF793, JAKMIP2, HMGCS1, C14orf132, ADCYAP1R1, TSPAN11, GNAO1, CEP112, ADGRL3, KRT9, MAGED4B,
AMD1P4, GAP43, CLNK, HSPH1, CDH2, FEZ1, METTL2B, DTX4, FRRS1L, PEG10, EGFL8, FAM133B, POU3F2, NSG2, PFN2, RPS15AP18, LUZP2, FRMD4A, CORO2B, AC129778.2, AFDN, MARCKS, GAREM2, KCNK10, PON2,
CTNNA2, ACBD7, ANKRD12, FOXG1, PMP2, TMEM170A, ITGB8, MEX3A, AC012454.4, HSPA1A, SNCAIP, WNT7A, AL354828.2, CCDC160, LRIG1, PHLPP1, RGS12, AK6P1, TJAP1, KAZN, PPP2R2B, KBTBD11, ARMC10, C4orf36, ETV1,
SALL1, ENKUR, SEPTIN7, MAP3K19, ILDR2, MYEF2, ORC4, INSYN1, ZNF462, CAMTA1, CTC-273B12.7, ALLC, RAP2A, HEY1, CCDC88A, TRIM9, SPAG9, AC011530.4, NOS1AP, NDFIP1, ELAVL3, VEPH1, DRAXIN, NRCAM, DNER,
SBF2, ACSL6, GABBR2, SENP7, CEP126, GRM3, OPHN1, ARL10, SLC25A16, TAFA5, SLCO1A2, S100B, PCDH17, ZNF677, FABP5, ADGRG1, UBXN2A, RBSN, DDX50P1, PTCHD1, AS3MT, TRIL, VIM, TRIM67, NRXN1,
LIX1, CDON, NUS1P2, MLF1, ANK2, NKAIN4, GABRG3, TMEM150B, ZNF674, CADM2, FAM229B, IGDCC4, STMN2, KB-1980E6.2, TMEFF1, NIFKP4, SETBP1, ST8SIA2, SLC35F1, MGC2752, ABCD2, RNFT2, B3GAT1, CELF4, TNIK,
DPYSL2, HS6ST2, IHO1, TMEM47, SLITRK5, MAP1B, RP11-318A15.7, KLHDC8A, TMEM8B, CNTFR, SHC3, OLA1P2, HNRNPDL, LIPG, TOX3, RHOT1P3, PXDNL, HOOK3, CA5A, KIF3A, AKAP6, TCTN2, NADK2, SLC28A2

Transcription factor: NPAS3 (neuronal PAS domain protein 3)
